GO term: negative regulation of cell size
Species: Sus scrofa
Database: Gene Ontology annotations
Description: Any process that reduces cell size.
Identifier: GO:0045792
Synonyms: down regulation of cell size; down-regulation of cell size; downregulation of cell size
Parent terms: is a regulation of cell size
Aspect: biological process
Evidence codes: IEA electronic annotation

Genes annotated directly: involved in, IEA (4):
- AKT1S1 (AKT1 substrate 1)
- CAV3 (caveolin 3)
- DEPTOR (DEP domain containing MTOR interacting protein)
- RHOA (ras homolog family member A)
